genetic disease (part 2 of 5)
Mus musculus, Rat Genome Database disease ontology annotations

A disease that has material basis in genetic variations in the human genome.

Identifier: DOID:630
Synonyms: genetic diseases; Genetic Disorder; genetic disorders; Hereditary Disease; Hereditary Diseases; HEREDITARY DISORDER
Parent terms: is a Congenital, Hereditary, and Neonatal Diseases and Abnormalities
Child terms with annotated genes: desquamative interstitial pneumonia (1); monogenic disease (4739); hereditary lymphedema (20); telomere biology disorder (1); progressive familial intrahepatic cholestasis (14); chromosomal disease (378); adrenocorticotropic hormone deficiency (2); familial hypertrophic cardiomyopathy (86); polygenic disease (144); Cenani-Lenz syndactyly syndrome (1); advanced sleep phase syndrome 3 (1); frontotemporal dementia and/or amyotrophic lateral sclerosis 3 (1); frontotemporal dementia and/or amyotrophic lateral sclerosis 4 (2); atrial heart septal defect 3 (1); atrial heart septal defect 4 (1); cataract 27 (2); brachydactyly type B1 (1); brachydactyly type E1 (2); brachydactyly type B2 (1); brachydactyly type E2 (1); brachydactyly type A1C (1); brachydactyly type A1D (1); thalassemia (116); primary hypertrophic osteoarthropathy (2); Marfan syndrome (98); Kallmann syndrome (11); inherited metabolic disorder (3037); BOCKENHEIMER SYNDROME (1); Nervous System Heredodegenerative Disorders (1206); Familial Dysalbuminemic Hyperthyroxinemia (1); Hereditary Eye Diseases (619); Aquaporin 1 Deficiency (1); Familial Hemophagocytic Lymphohistiocytoses (9); Familial Mixed Cryoglobulinemia (1); Sacral Agenesis with Vertebral Anomalies (1); Laminopathies (47); Congenital Hepatic Fibrosis (5); Nonimmune Chronic Idiopathic Neutropenia, Adult (2); Hereditary Neoplastic Syndromes (610); Genetic Skin Diseases (726); Familial Cirrhosis (1); Dwarfism (844); Congenital Pain Insensitivity (21)
Further genes annotated only to more specific terms: 3652
Evidence codes: IEP expression pattern; ISO sequence orthology

Genes annotated directly, continued:
- Ctr9: ISO from ClinVar PMID:28492532
- Ctsa: ISO from ClinVar PMID:28492532
- Ctsc (cathepsin C): ISO from ClinVar PMID:28492532
- Ctsd: ISO from ClinVar PMID:18762956
- Ctsf: ISO from ClinVar PMID:16199547
- Ctsk: ISO from ClinVar PMID:10074491
- Cubn: ISO from ClinVar PMID:25741868
- Cul3: ISO from ClinVar PMID:25741868
- Cul4b: ISO from ClinVar PMID:10978355
- Cul7: ISO from ClinVar PMID:16142236
- Cux1: ISO from ClinVar PMID:25741868
- Cux2: ISO from ClinVar PMID:25741868
- Cwc27: ISO from ClinVar PMID:25741868
- Cyb5r3 (cytochrome b5 reductase 3): ISO from ClinVar PMID:25741868
- Cyba: ISO from ClinVar PMID:28492532
- Cybb: ISO from ClinVar PMID:1320378
- Cyfip2 (cytoplasmic FMR1 interacting protein 2): ISO from ClinVar PMID:21107423
- Cyld: ISO from ClinVar PMID:25741868
- Cyp11a1: ISO from ClinVar PMID:25741868
- Cyp11b2: ISO from ClinVar PMID:25741868
- Cyp17a1: ISO from ClinVar PMID:28492532
- Cyp1b1: ISO from ClinVar PMID:21306220
- Cyp21a1: ISO from ClinVar PMID:12213891
- Cyp24a1: ISO from ClinVar PMID:21675912
- Cyp26b1: ISO from ClinVar PMID:25741868
- Cyp27b1: ISO from ClinVar PMID:20926527
- Cyp2u1 (cytochrome P450, family 2, subfamily u, polypeptide 1): ISO from ClinVar PMID:23176821
- Cyp4f39: ISO from ClinVar PMID:28492532
- Cyp4v3 (cytochrome P450, family 4, subfamily v, polypeptide 3): ISO from ClinVar PMID:28492532
- Cyp7b1 (cytochrome P450, family 7, subfamily b, polypeptide 1): ISO from ClinVar PMID:19363635
- D2hgdh: ISO from ClinVar PMID:25741868
- D630045J12Rik: ISO from ClinVar PMID:28492532
- Daam2: ISO from ClinVar PMID:25741868
- Dag1: ISO from ClinVar PMID:25741868
- Dagla: ISO from ClinVar PMID:35737950
- Dars1: ISO from ClinVar PMID:25741868
- Dars2: ISO from ClinVar PMID:16199547
- Dbh: ISO from ClinVar PMID:28492532
- Dbr1: ISO from ClinVar PMID:25741868
- Dbt: ISO from ClinVar PMID:17576681
- Dcaf17: ISO from ClinVar PMID:25741868
- Dcc: ISO from ClinVar PMID:28250454
- Dcdc2a: ISO from ClinVar PMID:25741868
- Dchs1: ISO from ClinVar PMID:25741868
- Dclre1c: ISO from ClinVar PMID:25741868
- Dctn1 (dynactin 1): ISO from ClinVar PMID:15326253
- Dcx: ISO from ClinVar PMID:10369164
- Ddb2: ISO from ClinVar PMID:25741868
- Ddc: ISO from ClinVar PMID:15079002
- Ddhd1: ISO from ClinVar PMID:25741868
- Ddhd2 (DDHD domain containing 2): ISO from ClinVar PMID:28492532
- Ddr2: ISO from ClinVar PMID:28492532
- Ddrgk1: ISO from ClinVar PMID:28492532
- Ddx11: ISO from ClinVar PMID:25741868
- Ddx3x (DEAD box helicase 3, X-linked): ISO from ClinVar PMID:12535527
- Ddx41: ISO from ClinVar PMID:16199547
- Ddx59: ISO from ClinVar PMID:25741868
- Deaf1: ISO from ClinVar PMID:24668509
- Degs1: ISO from ClinVar PMID:25741868
- Dennd5a: ISO from ClinVar PMID:25741868
- Depdc5: ISO from ClinVar PMID:16199547
- Dgat1: ISO from ClinVar PMID:23114594
- Dgke: ISO from ClinVar PMID:25741868
- Dguok: ISO from ClinVar PMID:12205643
- Dhcr24: ISO from ClinVar PMID:25741868
- Dhcr7: ISO from ClinVar PMID:10405455
- Dhdds: ISO from ClinVar PMID:28492532
- Dhodh: ISO from ClinVar PMID:28492532
- Dhtkd1: ISO from ClinVar PMID:17576681
- Dhx16: ISO from ClinVar PMID:25741868
- Dhx30: ISO from ClinVar PMID:25741868
- Dhx37: ISO from ClinVar PMID:25741868
- Diaph1: ISO from ClinVar PMID:24033266
- Dip2c: ISO from ClinVar PMID:25741868
- Dis3l2: ISO from ClinVar PMID:25741868
- Dlat (dihydrolipoamide S-acetyltransferase): ISO from ClinVar PMID:25741868
- Dld: ISO from ClinVar PMID:11186938
- Dlg3: ISO from ClinVar PMID:25741868
- Dlg4: ISO from ClinVar PMID:25741868
- Dll1: ISO from ClinVar PMID:25741868
- Dll3: ISO from ClinVar PMID:12746394
- Dll4 (delta like canonical Notch ligand 4): ISO from ClinVar PMID:28492532
- Dlx3: ISO from ClinVar PMID:17950683
- Dlx5: ISO from ClinVar PMID:28492532
- Dmd: ISO from ClinVar PMID:28492532
- Dmxl2: ISO from ClinVar PMID:25741868
- Dna2: ISO from ClinVar PMID:16199547
- Dnaaf6: ISO from ClinVar PMID:28492532
- Dnah10: ISO from ClinVar PMID:25741868
- Dnah17: ISO from ClinVar PMID:25741868
- Dnah5: ISO from ClinVar PMID:11788826
- Dnah9: ISO from ClinVar PMID:17576681
- Dnajb11: ISO from ClinVar PMID:25741868
- Dnajb2: ISO from ClinVar PMID:16199547
- Dnajb6: ISO from ClinVar PMID:25741868
- Dnajc12: ISO from ClinVar PMID:28492532
- Dnajc19: ISO from ClinVar PMID:28492532
- Dnajc21: ISO from ClinVar PMID:25741868
- Dnajc5: ISO from ClinVar PMID:25741868
- Dnajc6 (DnaJ heat shock protein family (Hsp40) member C6): ISO from ClinVar PMID:25741868
- Dnal1 (dynein, axonemal, light chain 1): ISO from ClinVar PMID:25741868
- Dnase1l3: ISO from ClinVar PMID:25741868
- Dnm1: ISO from ClinVar PMID:15040446
- Dnm1l: ISO from ClinVar PMID:20696759
- Dnm2: ISO from ClinVar PMID:17636067
- Dnmt1: ISO from ClinVar PMID:17576681
- Dnmt3a: ISO from ClinVar PMID:11836534
- Dnmt3b: ISO from ClinVar PMID:24577265
- Dock1: ISO from ClinVar PMID:17670792
- Dock2: ISO from ClinVar PMID:24825865
- Dock3: ISO from ClinVar PMID:36413997
- Dock6: ISO from ClinVar PMID:25741868
- Dock7: ISO from ClinVar PMID:17576681
- Dock8: ISO from ClinVar PMID:25741868
- Dok7: ISO from ClinVar PMID:16794080
- Donson: ISO from ClinVar PMID:25741868
- Dpagt1: ISO from ClinVar PMID:22742743
- Dpf2: ISO from ClinVar PMID:25741868
- Dph1: ISO from ClinVar PMID:25741868
- Dpyd: ISO from ClinVar PMID:10071185
- Dpys: ISO from ClinVar PMID:28492532
- Dpysl5: ISO from ClinVar PMID:25741868
- Drc1 (dynein regulatory complex subunit 1): ISO from ClinVar PMID:25741868
- Drc2: ISO from ClinVar PMID:28492532
- Drc4: ISO from ClinVar PMID:25741868
- Dscam: ISO from ClinVar PMID:28191889
- Dse: ISO from ClinVar PMID:25741868
- Dsg1a (desmoglein 1 alpha): ISO from ClinVar PMID:25741868
- Dsg4: ISO from ClinVar PMID:28492532
- Dst (dystonin): ISO from ClinVar PMID:17576681
- Dtnbp1: ISO from ClinVar PMID:28492532
- Duox2 (dual oxidase 2): ISO from ClinVar PMID:17576681
- Dvl1: ISO from ClinVar PMID:25741868
- Dvl3 (dishevelled segment polarity protein 3): ISO from ClinVar PMID:25741868
- Dym: ISO from ClinVar PMID:12491225
- Dync1h1 (dynein cytoplasmic 1 heavy chain 1): ISO from ClinVar PMID:10862709
- Dync2h1: ISO from ClinVar PMID:17576681
- Dync2i1: ISO from ClinVar PMID:28492532
- Dync2i2: ISO from ClinVar PMID:25741868
- Dync2li1 (dynein cytoplasmic 2 light intermediate chain 1): ISO from ClinVar PMID:28492532
- Dyrk1a: ISO from ClinVar PMID:21294719; ISO from ClinVar PMID:23099646
- Dyrk1b: ISO from ClinVar PMID:25741868
- Dysf: ISO from ClinVar PMID:14678801
- Dzip1l: ISO from ClinVar PMID:25741868
- Ears2 (glutamyl-tRNA synthetase 2, mitochondrial): ISO from ClinVar PMID:28492532
- Ebf3: ISO from ClinVar PMID:19627984
- Ebp: ISO from ClinVar PMID:17576681
- Ecel1: ISO from ClinVar PMID:25741868
- Echs1: ISO from ClinVar PMID:25393721
- Eda: ISO from ClinVar PMID:16583127
- Edem3: ISO from ClinVar PMID:28492532
- Edn1: ISO from ClinVar PMID:25741868
- Edn3: ISO from ClinVar PMID:25356970
- Ednra: ISO from ClinVar PMID:28492532
- Ednrb: ISO from ClinVar PMID:28492532
- Eef1a2: ISO from ClinVar PMID:25741868
- Efemp1: ISO from ClinVar PMID:28492532
- Efl1 (elongation factor like GTPase 1): ISO from ClinVar PMID:17576681
- Efnb1: ISO from ClinVar PMID:11780069
- Eftud2: ISO from ClinVar PMID:17576681
- Egr2: ISO from ClinVar PMID:10762521
- Ehmt1: ISO from ClinVar PMID:15805155
- Eif2ak2: ISO from ClinVar PMID:28492532
- Eif2ak3: ISO from ClinVar PMID:25741868
- Eif2ak4: ISO from ClinVar PMID:25741868
- Eif2b1: ISO from ClinVar PMID:25741868
- Eif2b2: ISO from ClinVar PMID:28492532
- Eif2b3: ISO from ClinVar PMID:28492532
- Eif2b4: ISO from ClinVar PMID:15054402
- Eif2b5: ISO from ClinVar PMID:12707859
- Eif4a2: ISO from ClinVar PMID:25741868
- Elac2: ISO from ClinVar PMID:17576681
- Elane: ISO from ClinVar PMID:25741868
- Elmo2: ISO from ClinVar PMID:25741868
- Eln (elastin): ISO from ClinVar PMID:10190538
- Elovl4: ISO from ClinVar PMID:28492532
- Elovl5: ISO from ClinVar PMID:28492532
- Emc1: ISO from ClinVar PMID:25741868
- Emc10 (ER membrane protein complex subunit 10): ISO from ClinVar PMID:35684946
- Emilin1 (elastin microfibril interfacer 1): ISO from ClinVar PMID:25741868
- Eml1 (echinoderm microtubule associated protein like 1): ISO from ClinVar PMID:28492532
- Enam: ISO from ClinVar PMID:14684688
- Eno3: ISO from ClinVar PMID:28492532
- Enpp1: ISO from ClinVar PMID:20016754
- Eogt: ISO from ClinVar PMID:28492532
- Ep300: ISO from ClinVar PMID:17576681
- Epas1: ISO from ClinVar PMID:18184961
- Epb41: ISO from ClinVar PMID:25741868
- Epb42: ISO from ClinVar PMID:25741868
- Epg5: ISO from ClinVar PMID:23222957
- Epha2: ISO from ClinVar PMID:12167657; ISO from ClinVar PMID:19306328
- Epm2a: ISO from ClinVar PMID:22618127
- Epor: ISO from ClinVar PMID:25741868
- Eprs1: ISO from ClinVar PMID:28492532
- Eps8: ISO from ClinVar PMID:24033266
- Erbb4: ISO from ClinVar PMID:25954003
- Ercc2 (excision repair cross-complementing rodent repair deficiency, complementation group 2): ISO from ClinVar PMID:11156600
- Ercc3: ISO from ClinVar PMID:16550608
- Ercc4: ISO from ClinVar PMID:25741868
- Ercc6: ISO from ClinVar PMID:18414213
- Ercc6l2 (excision repair cross-complementing rodent repair deficiency, complementation group 6 like 2): ISO from ClinVar PMID:25741868
- Ercc8: ISO from ClinVar PMID:25741868
- Erf: ISO from ClinVar PMID:23354439
- Erlin2: ISO from ClinVar PMID:28492532
- Esco2: ISO from ClinVar PMID:15821733
- Espn: ISO from ClinVar PMID:24033266
- Etfa: ISO from ClinVar PMID:28492532
- Etfb: ISO from ClinVar PMID:24215330
- Etfdh: ISO from ClinVar PMID:12359134; ISO from ClinVar PMID:17576681
- Ethe1: ISO from ClinVar PMID:25741868
- Etv6: ISO from ClinVar PMID:15806161
- Evc: ISO from ClinVar PMID:25741868
- Evc2: ISO from ClinVar PMID:12468274
- Exosc3: ISO from ClinVar PMID:28492532
- Exosc9: ISO from ClinVar PMID:25741868
- Exph5: ISO from ClinVar PMID:25741868
- Ext1: ISO from ClinVar PMID:10639137
- Ext2: ISO from ClinVar PMID:10679937
- Extl3: ISO from ClinVar PMID:25741868
- Eya1 (EYA transcriptional coactivator and phosphatase 1): ISO from ClinVar PMID:10464653
- Ezh2: ISO from ClinVar PMID:25741868
- F12: ISO from ClinVar PMID:25741868
- F13a1: ISO from ClinVar PMID:25741868
- F2: ISO from ClinVar PMID:25741868
- F5 (coagulation factor V): ISO from ClinVar PMID:25741868
- F7: ISO from ClinVar PMID:25741868
- F8: ISO from ClinVar PMID:19302446
- Fa2h: ISO from ClinVar PMID:17576681
- Fadd: ISO from ClinVar PMID:28492532
- Fah: ISO from ClinVar PMID:11278491
- Fam111a: ISO from ClinVar PMID:28492532
- Fam161a: ISO from ClinVar PMID:25741868
- Fam20a: ISO from ClinVar PMID:25741868
- Fam20c: ISO from ClinVar PMID:25741868
- Fan1: ISO from ClinVar PMID:25741868
- Fanca: ISO from ClinVar PMID:14695169; ISO from ClinVar PMID:25741868
- Fancb: ISO from ClinVar PMID:25741868
- Fancd2: ISO from ClinVar PMID:25741868
- Fance: ISO from ClinVar PMID:25741868
- Fancf: ISO from ClinVar PMID:25741868
- Fancg: ISO from ClinVar PMID:25741868
- Fanci: ISO from ClinVar PMID:25741868
- Fancl: ISO from ClinVar PMID:25741868
- Fancm: ISO from ClinVar PMID:25741868
- Far1: ISO from ClinVar PMID:28492532
- Fars2: ISO from ClinVar PMID:22833457
- Farsb: ISO from ClinVar PMID:28492532
- Fas: ISO from ClinVar PMID:21490157
- Fastkd2: ISO from ClinVar PMID:17576681
- Fat1: ISO from ClinVar PMID:25741868
- Fat4: ISO from ClinVar PMID:25741868
- Fbln5: ISO from ClinVar PMID:24033266
- Fbn2: ISO from ClinVar PMID:17576681
- Fbp1: ISO from ClinVar PMID:25741868
- Fbxl4: ISO from ClinVar PMID:23993193
- Fbxo11: ISO from ClinVar PMID:28492532
- Fbxo7 (F-box protein 7): ISO from ClinVar PMID:25741868
- Fbxw7: ISO from ClinVar PMID:25741868
- Fdxr: ISO from ClinVar PMID:24033266
- Fech: ISO from ClinVar PMID:28492532
- Fermt1 (fermitin family member 1): ISO from ClinVar PMID:28492532
- Fermt3: ISO from ClinVar PMID:25741868
- Fga: ISO from ClinVar PMID:25741868
- Fgb: ISO from ClinVar PMID:28492532
- Fgd1: ISO from ClinVar PMID:11093277
- Fgd4 (FYVE, RhoGEF and PH domain containing 4): ISO from ClinVar PMID:17576681; ISO from ClinVar PMID:25741868
- Fgf10: ISO from ClinVar PMID:17213838
- Fgf12: ISO from ClinVar PMID:28492532
- Fgf14: ISO from ClinVar PMID:28492532
- Fgf23: ISO from ClinVar PMID:25741868
- Fgf3: ISO from ClinVar PMID:28492532
- Fgf8: ISO from ClinVar PMID:28492532
- Fgf9: ISO from ClinVar PMID:28492532
- Fgfr1: ISO from ClinVar PMID:16882753
- Fgfr2: ISO from ClinVar PMID:10067911; ISO from ClinVar PMID:11121055
- Fgfr3: ISO from ClinVar PMID:10053006; ISO from ClinVar PMID:11426459
- Fgg: ISO from ClinVar PMID:10613648
- Fhod3: ISO from ClinVar PMID:25741868
- Fibp: ISO from ClinVar PMID:25741868
- Fig4: ISO from ClinVar PMID:16199547
- Figla: ISO from ClinVar PMID:25741868
- Fkbp10: ISO from ClinVar PMID:25741868
- Flad1: ISO from ClinVar PMID:25741868
- Fli1: ISO from ClinVar PMID:25741868
- Flna: ISO from ClinVar PMID:26404489
- Flnb: ISO from ClinVar PMID:14991055
- Flt4: ISO from ClinVar PMID:10835628
- Flvcr1: ISO from ClinVar PMID:21070897
- Fmo3: ISO from ClinVar PMID:25741868
- Fmr1: ISO from ClinVar PMID:10448821
- Fn1: ISO from ClinVar PMID:12736686; ISO from ClinVar PMID:25741868
- Fnip1: ISO from ClinVar PMID:28492532
- Focad: ISO from ClinVar PMID:28492532
- Foxa2: ISO from ClinVar PMID:28492532
- Foxc1: ISO from ClinVar PMID:25741868
- Foxc2: ISO from ClinVar PMID:28492532
- Foxe1: ISO from ClinVar PMID:25741868
- Foxf1: ISO from ClinVar PMID:25741868
- Foxg1: ISO from ClinVar PMID:10369754
- Foxh1: ISO from ClinVar PMID:28492532
- Foxi3: ISO from ClinVar PMID:28492532
- Foxl2: ISO from ClinVar PMID:11175783; ISO from ClinVar PMID:12149404
- Foxn1: ISO from ClinVar PMID:28492532
- Foxp1: ISO from ClinVar PMID:16199547
- Foxp2: ISO from ClinVar PMID:15877281; ISO from ClinVar PMID:25741868
- Foxp3: ISO from ClinVar PMID:25741868
- Foxred1: ISO from ClinVar PMID:20818383
- Fras1: ISO from ClinVar PMID:25741868
- Frem1: ISO from ClinVar PMID:11332973; ISO from ClinVar PMID:21507892
- Frem2: ISO from ClinVar PMID:25741868
- Frmd7: ISO from ClinVar PMID:25916882
- Frmpd4: ISO from ClinVar PMID:19118189
- Frrs1l: ISO from ClinVar PMID:23056405
- Fshr: ISO from ClinVar PMID:25741868
- Ftcd: ISO from ClinVar PMID:12815595
- Ftl1: ISO from ClinVar PMID:28492532
- Fto: ISO from ClinVar PMID:25741868
- Ftsj1: ISO from ClinVar PMID:25741868
- Fuca1: ISO from ClinVar PMID:28492532
- Fus: ISO from ClinVar PMID:19741215
- Fut8: ISO from ClinVar PMID:25741868
- Fxn: ISO from ClinVar PMID:15936968
- Fyco1: ISO from ClinVar PMID:25741868
- Fzd4: ISO from ClinVar PMID:28492532
- Fzd5: ISO from ClinVar PMID:28492532
- G6pc3: ISO from ClinVar PMID:28492532
- Gabbr2: ISO from ClinVar PMID:25741868
- Gabra1: ISO from ClinVar PMID:21703448
- Gabra2: ISO from ClinVar PMID:28492532
- Gabra3: ISO from ClinVar PMID:27572814
- Gabra5: ISO from ClinVar PMID:28518168
- Gabrb2: ISO from ClinVar PMID:28492532
- Gabrb3: ISO from ClinVar PMID:17576681
- Gabrd: ISO from ClinVar PMID:28492532
- Gabrg2: ISO from ClinVar PMID:11326274
- Gad1: ISO from ClinVar PMID:25741868
- Galc: ISO from ClinVar PMID:25741868
- Galk1: ISO from ClinVar PMID:25741868
- Galns: ISO from ClinVar PMID:15235041
- Galnt2: ISO from ClinVar PMID:28492532
- Galnt3: ISO from ClinVar PMID:25741868
- Galt: ISO from ClinVar PMID:10070616
- Gamt: ISO from ClinVar PMID:15108290
- Gan: ISO from ClinVar PMID:11062483
- Ganab: ISO from ClinVar PMID:25741868
- Gata1: ISO from ClinVar PMID:25741868
- Gata2: ISO from ClinVar PMID:16199547
- Gata3: ISO from ClinVar PMID:25741868
- Gata4: ISO from ClinVar PMID:18055909
- Gata6: ISO from ClinVar PMID:25741868
- Gatad2b: ISO from ClinVar PMID:23033978
- Gatm: ISO from ClinVar PMID:17576681
- Gba2: ISO from ClinVar PMID:25741868
- Gbe1: ISO from ClinVar PMID:14755501
- Gcdh: ISO from ClinVar PMID:25741868
- Gch1: ISO from ClinVar PMID:12391354
- Gck: ISO from ClinVar PMID:19790256
- Gclc: ISO from ClinVar PMID:25741868
- Gcm2: ISO from ClinVar PMID:19940031
- Gcnt2: ISO from ClinVar PMID:25741868
- Gdap1: ISO from ClinVar PMID:12499475
- Gdf5: ISO from ClinVar PMID:12357473
- Gdf6: ISO from ClinVar PMID:28492532
- Gdi1: ISO from ClinVar PMID:25741868
- Gemin5: ISO from ClinVar PMID:25741868
- Gfap: ISO from ClinVar PMID:17576681
- Gfer: ISO from ClinVar PMID:19409522
- Gfi1b: ISO from ClinVar PMID:25741868
- Gfm1: ISO from ClinVar PMID:17576681
- Gfm2: ISO from ClinVar PMID:22700954
- Gfpt1: ISO from ClinVar PMID:25741868
- Ggcx: ISO from ClinVar PMID:28492532
- Gh: ISO from ClinVar PMID:28492532
- Ghr: ISO from ClinVar PMID:25741868
- Ghrhr: ISO from ClinVar PMID:25741868
- Ghsr: ISO from ClinVar PMID:14715843
- Gipc3: ISO from ClinVar PMID:24033266
- Gja1: ISO from ClinVar PMID:17509830
- Gja3: ISO from ClinVar PMID:25741868
- Gja5 (gap junction protein, alpha 5): ISO from ClinVar PMID:28492532
- Gja8 (gap junction protein, alpha 8): ISO from ClinVar PMID:16604058
- Gjb1: ISO from ClinVar PMID:10093067
- Gjb2: ISO from ClinVar PMID:10049954
- Gjb3: ISO from ClinVar PMID:24033266
- Gjb4: ISO from ClinVar PMID:25741868
- Gjb6: ISO from ClinVar PMID:10471490
- Gjc2: ISO from ClinVar PMID:22351697
- Gk: ISO from ClinVar PMID:25741868
- Glb1: ISO from ClinVar PMID:10737981
- Gldc: ISO from ClinVar PMID:16450403
- Gldn: ISO from ClinVar PMID:25741868
- Gli2: ISO from ClinVar PMID:14581620
- Gli3: ISO from ClinVar PMID:15739154; ISO from ClinVar PMID:18000979
- Glis3: ISO from ClinVar PMID:25741868
- Glmn: ISO from ClinVar PMID:11845407
- Glra1: ISO from ClinVar PMID:28492532
- Glrb: ISO from ClinVar PMID:23184146
- Gls: ISO from ClinVar PMID:33057194
- Glud1: ISO from ClinVar PMID:25741868
- Glul: ISO from ClinVar PMID:28492532
- Gm2a: ISO from ClinVar PMID:28492532
- Gmnn: ISO from ClinVar PMID:28492532
- Gmppb (GDP-mannose pyrophosphorylase B): ISO from ClinVar PMID:17576681
- Gna11: ISO from ClinVar PMID:28492532
- Gnai3: ISO from ClinVar PMID:28492532
- Gnal (guanine nucleotide binding protein, alpha stimulating, olfactory type): ISO from ClinVar PMID:28492532
- Gnao1: ISO from ClinVar PMID:15313569
- Gnas: ISO from ClinVar PMID:10980525
- Gnat1 (G protein subunit alpha transducin 1): ISO from ClinVar PMID:28492532
- Gnat2: ISO from ClinVar PMID:25741868
- Gnb1: ISO from ClinVar PMID:19344873
- Gnb4: ISO from ClinVar PMID:25741868
- Gnb5: ISO from ClinVar PMID:25741868
- Gne: ISO from ClinVar PMID:28492532
- Gnpat: ISO from ClinVar PMID:25741868
- Gnptab: ISO from ClinVar PMID:25741868
- Gnptg: ISO from ClinVar PMID:25741868
- Gns: ISO from ClinVar PMID:28492532
- Gorab: ISO from ClinVar PMID:18997784
- Gp1ba: ISO from ClinVar PMID:15319289
- Gp6 (glycoprotein 6 platelet): ISO from ClinVar PMID:28492532
- Gp9: ISO from ClinVar PMID:28492532
- Gpaa1: ISO from ClinVar PMID:28492532
- Gpc3: ISO from ClinVar PMID:18203194
- Gpc4 (glypican 4): ISO from ClinVar PMID:25741868
- Gpc6: ISO from ClinVar PMID:28492532
- Gpd1: ISO from ClinVar PMID:25954003
- Gphn: ISO from ClinVar PMID:12684523; ISO from ClinVar PMID:25741868
- Gpi1: ISO from ClinVar PMID:25741868
- Gpr143: ISO from ClinVar PMID:11115845
- Gpr179: ISO from ClinVar PMID:25741868
- Gpsm2: ISO from ClinVar PMID:24033266
- Gpt2: ISO from ClinVar PMID:25741868
- Gpx4: ISO from ClinVar PMID:28492532
- Grcc10: ISO from ClinVar PMID:25741868
- Grhl2: ISO from ClinVar PMID:24033266
- Grhl3: ISO from ClinVar PMID:24360809
- Gria1: ISO from ClinVar PMID:28492532
- Gria2 (glutamate receptor, ionotropic, AMPA2 (alpha 2)): ISO from ClinVar PMID:27352031
- Gria3: ISO from ClinVar PMID:20716669
- Gria4: ISO from ClinVar PMID:25741868
- Grid2: ISO from ClinVar PMID:10725919
- Grik2: ISO from ClinVar PMID:25741868
- Grin1: ISO from ClinVar PMID:17576681
- Grin2a (glutamate receptor, ionotropic, NMDA2A (epsilon 1)): ISO from ClinVar PMID:20890276
- Grin2b (glutamate receptor, ionotropic, NMDA2B (epsilon 2)): ISO from ClinVar PMID:12738960
- Grin2d: ISO from ClinVar PMID:11854433
- Grip1: ISO from ClinVar PMID:25741868
- Grm1 (glutamate receptor, metabotropic 1): ISO from ClinVar PMID:28492532
- Grm6: ISO from ClinVar PMID:28492532
- Grm7: ISO from ClinVar PMID:25741868
- Grn: ISO from ClinVar PMID:12459547
- Grxcr1: ISO from ClinVar PMID:24033266
- Gsdme: ISO from ClinVar PMID:23804846
- Gsn: ISO from ClinVar PMID:11754099; ISO from ClinVar PMID:25741868
- Gss: ISO from ClinVar PMID:25741868
- Gtpbp2: ISO from ClinVar PMID:28492532
- Gtpbp3: ISO from ClinVar PMID:16199547
- Gucy2c: ISO from ClinVar PMID:25741868
- Gucy2e: ISO from ClinVar PMID:10951519
- Gusb: ISO from ClinVar PMID:25741868
- Gyg1: ISO from ClinVar PMID:28492532
- Gys1: ISO from ClinVar PMID:25741868
- Gys2: ISO from ClinVar PMID:25741868
- Gzf1: ISO from ClinVar PMID:28492532
- H1f4: ISO from ClinVar PMID:23945933
- H3f3a (H3.3 histone A): ISO from ClinVar PMID:25741868
- H3f3b: ISO from ClinVar PMID:25741868
- H6pd: ISO from ClinVar PMID:25741868
- Hacd1: ISO from ClinVar PMID:28492532
- Hace1: ISO from ClinVar PMID:25741868
- Hadha: ISO from ClinVar PMID:28492532
- Hadhb (hydroxyacyl-CoA dehydrogenase trifunctional multienzyme complex subunit beta): ISO from ClinVar PMID:17576681
- Hars1: ISO from ClinVar PMID:28492532
- Hars2: ISO from ClinVar PMID:24033266
- Hax1: ISO from ClinVar PMID:17187068
- Hbb-b1: ISO from ClinVar PMID:11830454
- Hccs: ISO from ClinVar PMID:25741868
- Hcfc1: ISO from ClinVar PMID:25740848
- Hcn1: ISO from ClinVar PMID:20437590
- Hdac2: ISO from ClinVar PMID:11302704
- Hdac4: ISO from ClinVar PMID:25741868
- Hdac8: ISO from ClinVar PMID:15146185
- Hecw2: ISO from ClinVar PMID:23545411
- Hells: ISO from ClinVar PMID:28492532
- Hepacam: ISO from ClinVar PMID:21419380
- Herc1: ISO from ClinVar PMID:25741868
- Herc2: ISO from ClinVar PMID:25741868
- Hesx1: ISO from ClinVar PMID:11136712
- Hexa (hexosaminidase A): ISO from ClinVar PMID:10083731
- Hexb: ISO from ClinVar PMID:19595619
- Hfe (homeostatic iron regulator): ISO from ClinVar PMID:28492532
- Hgd: ISO from ClinVar PMID:25741868
- Hgsnat: ISO from ClinVar PMID:16199547
- Hhat (hedgehog acyltransferase): ISO from ClinVar PMID:15075292
- Hibch: ISO from ClinVar PMID:17160907
- Hid1: ISO from ClinVar PMID:28600779
- Hikeshi: ISO from ClinVar PMID:25760597
- Hint1: ISO from ClinVar PMID:25741868
- Hivep2: ISO from ClinVar PMID:12527760
- Hk1: ISO from ClinVar PMID:25741868
- Hlcs: ISO from ClinVar PMID:24033266
- Hmbs: ISO from ClinVar PMID:26795593
- Hmgcl (3-hydroxy-3-methylglutaryl-Coenzyme A lyase): ISO from ClinVar PMID:25741868
- Hmgcr: ISO from ClinVar PMID:25741868
- Hmgcs2: ISO from ClinVar PMID:25741868
- Hmx1: ISO from ClinVar PMID:28492532
- Hnrnpa1: ISO from ClinVar PMID:25741868
- Hnrnpk: ISO from ClinVar PMID:28492532
- Hnrnpr: ISO from ClinVar PMID:28492532
- Hnrnpu: ISO from ClinVar PMID:25741868
- Hoga1: ISO from ClinVar PMID:25741868
- Homer2: ISO from ClinVar PMID:25741868
- Hoxa1: ISO from ClinVar PMID:25741868
- Hoxa13: ISO from ClinVar PMID:25741868
- Hoxd13: ISO from ClinVar PMID:12649808
- Hpd: ISO from ClinVar PMID:28492532
- Hpdl: ISO from ClinVar PMID:25741868
- Hpgd: ISO from ClinVar PMID:28492532
- Hps1: ISO from ClinVar PMID:25741868
- Hps3: ISO from ClinVar PMID:25741868
- Hps4: ISO from ClinVar PMID:11836498
- Hps5: ISO from ClinVar PMID:25741868
- Hps6: ISO from ClinVar PMID:25741868
- Hpse2: ISO from ClinVar PMID:25741868
- Hr: ISO from ClinVar PMID:28492532
- Hsd11b2: ISO from ClinVar PMID:25741868
- Hsd17b4: ISO from ClinVar PMID:11810648
- Hsd3b7: ISO from ClinVar PMID:25741868
- Hsf4: ISO from ClinVar PMID:28492532
